Organism: Drosophila melanogaster
Source: Gene Ontology annotations
Aspect: biological process
Evidence codes: IEA electronic annotation

Genes annotated directly (1):
- mt:CoIII (mitochondrial Cytochrome c oxidase subunit III): involved in, IEA

Further genes annotated to more specific terms (96):
- CG12895 (uncharacterized protein)
- CG14757 (uncharacterized protein)
- CG40472 (uncharacterized protein)
- COX4 (Cytochrome c oxidase subunit 4)
- COX4L (Cytochrome c oxidase subunit 4-like)
- COX5A (Cytochrome c oxidase subunit 5A)
- COX5B (Cytochrome c oxidase subunit 5B)
- COX5BL (Cytochrome c oxidase subunit 5B-like)
- COX6AL (Cytochrome c oxidase subunit 6A-like)
- COX6AL2 (Cytochrome c oxidase subunit 6A-like 2)
- COX6B (Cytochrome c oxidase subunit 6B)
- COX6CL (Cytochrome c oxidase subunit 6C-like)
- COX7A (Cytochrome c oxidase subunit 7A)
- COX7AL (Cytochrome c oxidase subunit 7A-like)
- COX7AL2 (Cytochrome c oxidase subunit 7A-like 2)
- COX7B (Cytochrome c oxidase subunit 7B)
- COX7C (Cytochrome c oxidase subunit 7C)
- COX7CL (Cytochrome c oxidase subunit 7C-like)
- COX8 (Cytochrome c oxidase subunit 8)
- cype (cyclope)
- Cyt-c-d (Cytochrome c distal)
- Cyt-c-p (Cytochrome c proximal)
- Cyt-c1 (Cytochrome c1)
- Cyt-c1L (Cytochrome c1-like)
- levy (levy)
- mt:CoI (mitochondrial Cytochrome c oxidase subunit I)
- mt:CoII (mitochondrial Cytochrome c oxidase subunit II)
- mt:Cyt-b (mitochondrial Cytochrome b)
- mt:ND1 (mitochondrial NADH-ubiquinone oxidoreductase chain 1)
- mt:ND2 (mitochondrial NADH-ubiquinone oxidoreductase chain 2)
- mt:ND3 (mitochondrial NADH-ubiquinone oxidoreductase chain 3)
- mt:ND4 (mitochondrial NADH-ubiquinone oxidoreductase chain 4)
- mt:ND4L (mitochondrial NADH-ubiquinone oxidoreductase chain 4L)
- mt:ND5 (mitochondrial NADH-ubiquinone oxidoreductase chain 5)
- mt:ND6 (mitochondrial NADH-ubiquinone oxidoreductase chain 6)
- ND-13A (NADH dehydrogenase (ubiquinone) 13 kDa A subunit)
- ND-13B (NADH dehydrogenase (ubiquinone) 13 kDa B subunit)
- ND-15 (NADH dehydrogenase (ubiquinone) 15 kDa subunit)
- ND-18 (NADH dehydrogenase (ubiquinone) 18 kDa subunit)
- ND-19 (NADH dehydrogenase (ubiquinone) 19 kDa subunit)
- ND-20 (NADH dehydrogenase (ubiquinone) 20 kDa subunit)
- ND-20L (NADH dehydrogenase (ubiquinone) 20 kDa subunit-like)
- ND-23 (NADH dehydrogenase (ubiquinone) 23 kDa subunit)
- ND-24 (NADH dehydrogenase (ubiquinone) 24 kDa subunit)
- ND-24L (NADH dehydrogenase (ubiquinone) 24 kDa subunit-like)
- ND-30 (NADH dehydrogenase (ubiquinone) 30 kDa subunit)
- ND-39 (NADH dehydrogenase (ubiquinone) 39 kDa subunit)
- ND-42 (NADH dehydrogenase (ubiquinone) 42 kDa subunit)
- ND-49 (NADH dehydrogenase (ubiquinone) 49 kDa subunit)
- ND-49L (NADH dehydrogenase (ubiquinone) 49 kDa subunit-like)
- ND-51 (NADH dehydrogenase (ubiquinone) 51 kDa subunit)
- ND-51L1 (NADH dehydrogenase (ubiquinone) 51 kDa subunit-like 1)
- ND-51L2 (NADH dehydrogenase (ubiquinone) 51 kDa subunit-like 2)
- ND-75 (NADH dehydrogenase (ubiquinone) 75 kDa subunit)
- ND-ACP (NADH dehydrogenase (ubiquinone) acyl carrier protein)
- ND-AGGG (NADH dehydrogenase (ubiquinone) AGGG subunit)
- ND-ASHI (NADH dehydrogenase (ubiquinone) ASHI subunit)
- ND-B12 (NADH dehydrogenase (ubiquinone) B12 subunit)
- ND-B14 (NADH dehydrogenase (ubiquinone) B14 subunit)
- ND-B14.5A (NADH dehydrogenase (ubiquinone) B14.5 A subunit)
- ND-B14.5AL (NADH dehydrogenase (ubiquinone) B14.5 A subunit-like)
- ND-B14.5B (NADH dehydrogenase (ubiquinone) B14.5 B subunit)
- ND-B14.7 (NADH dehydrogenase (ubiquinone) B14.7 subunit)
- ND-B15 (NADH dehydrogenase (ubiquinone) B15 subunit)
- ND-B16.6 (NADH dehydrogenase (ubiquinone) B16.6 subunit)
- ND-B17 (NADH dehydrogenase (ubiquinone) B17 subunit)
- ND-B17.2 (NADH dehydrogenase (ubiquinone) B17.2 subunit)
- ND-B18 (NADH dehydrogenase (ubiquinone) B18 subunit)
- ND-B22 (NADH dehydrogenase (ubiquinone) B22 subunit)
- ND-B8 (NADH dehydrogenase (ubiquinone) B8 subunit)
- ND-MLRQ (NADH dehydrogenase (ubiquinone) MLRQ subunit)
- ND-MNLL (NADH dehydrogenase (ubiquinone) MNLL subunit)
- ND-MWFE (NADH dehydrogenase (ubiquinone) MWFE subunit)
- ND-PDSW (NADH dehydrogenase (ubiquinone) PDSW subunit)
- ND-SGDH (NADH dehydrogenase (ubiquinone) SGDH subunit)
- NdufA3 (NADH:ubiquinone oxidoreductase subunit A3)
- NdufV3 (NADH:ubiquinone oxidoreductase subunit V3)
- NP15.6 (NP15.6)
- ox (oxen)
- RFeSP (Rieske iron-sulfur protein)
- SdhA (Succinate dehydrogenase, subunit A (flavoprotein))
- SdhAL (Succinate dehydrogenase, subunit A (flavoprotein)-like)
- SdhB (Succinate dehydrogenase, subunit B (iron-sulfur))
- SdhBL (Succinate dehydrogenase, subunit B (iron-sulfur)-like)
- SdhC (Succinate dehydrogenase, subunit C)
- SdhCL (Succinate dehydrogenase, subunit C-like)
- SdhD (Succinate dehydrogenase, subunit D)
- UQCR-11 (Ubiquinol-cytochrome c reductase 11 kDa subunit)
- UQCR-11L (Ubiquinol-cytochrome c reductase 11 kDa subunit-like)
- UQCR-14 (Ubiquinol-cytochrome c reductase 14 kDa subunit)
- UQCR-14L (Ubiquinol-cytochrome c reductase 14 kDa subunit-like)
- UQCR-6.4 (Ubiquinol-cytochrome c reductase 6.4 kDa subunit)
- UQCR-6.4L (Ubiquinol-cytochrome c reductase 6.4 kDa subunit-like)
- UQCR-C1 (Ubiquinol-cytochrome c reductase core protein 1)
- UQCR-C2 (Ubiquinol-cytochrome c reductase core protein 2)
- UQCR-Q (Ubiquinol-cytochrome c reductase ubiquinone-binding protein)

GO term: aerobic electron transport chain
A process in which a series of electron carriers operate together to transfer electrons from donors such as NADH and FADH2 to oxygen to generate a transmembrane electrochemical gradient.
Identifier: GO:0019646
Parent terms: is a aerobic respiration; is a respiratory electron transport chain; part of oxidative phosphorylation
Child terms with annotated genes: mitochondrial electron transport, NADH to ubiquinone (50); mitochondrial electron transport, succinate to ubiquinone (9); mitochondrial electron transport, ubiquinol to cytochrome c (16); mitochondrial electron transport, cytochrome c to oxygen (24)
